GO term: mitochondrial electron transport, succinate to ubiquinone
Species: Xenopus tropicalis
Database: Gene Ontology annotations
Description: The transfer of electrons from succinate to ubiquinone that occurs during oxidative phosphorylation, mediated by the multisubunit enzyme known as complex II.
Identifier: GO:0006121
Synonyms: mitochondrial electron transport, succinate to coenzyme Q; oxidative phosphorylation, succinate to ubiquinone
Parent terms: is a aerobic electron transport chain; part of mitochondrial ATP synthesis coupled electron transport
Aspect: biological process
Evidence codes: IBA biological aspect of ancestor; IEA electronic annotation

Genes annotated directly (4):
- sdha (succinate dehydrogenase complex subunit A, flavoprotein (Fp)): involved in, IBA
- sdhc (succinate dehydrogenase complex subunit C): involved in, IBA
- sdhaf2 (succinate dehydrogenase complex assembly factor 2): acts upstream of or within, IEA | involved in, IBA
- sdhd (succinate dehydrogenase complex subunit D, integral membrane protein): involved in, IBA
